Organism: Homo sapiens
Source: DisGeNET, all sources
Class: Disease or Syndrome

Score 0.3 or more (6):
- IL10 (interleukin 10)
- TNF (tumor necrosis factor)
- IL1B (interleukin 1 beta)
- ICAM1 (intercellular adhesion molecule 1)
- IL6 (interleukin 6)
- SELP (selectin P)

Score 0.1 to 0.3 (25):
MEFV, FAS, C4A, CCR1, CTLA4, DNASE1, FCGR2A, FCGR2B, HLA-B, HLA-DPA1, HLA-DPB1, IL12A, PRTN3, STAT4, TLR4, TNFRSF1A, KLRC4, DNAH11, TREX1, PTPN22, ERAP1, NOD2, IL23R, UBAC2, IL12A-AS1

Score below 0.1, mostly text-mined (51):
- ADA (adenosine deaminase)
- GABPA (GA binding protein transcription factor subunit alpha)
- MPO (myeloperoxidase)
- NFE2L2 (NFE2 like bZIP transcription factor 2)
- CCL2 (C-C motif chemokine ligand 2)
- TLR9 (toll like receptor 9)
- AGT (angiotensinogen)
- AGTR1 (angiotensin II receptor type 1)
- KLK3 (kallikrein related peptidase 3)
- CD4 (CD4 molecule)
- CDKN2A (cyclin dependent kinase inhibitor 2A)
- CCR4 (C-C motif chemokine receptor 4)
- CYP1A1 (cytochrome P450 family 1 subfamily A member 1)
- ESAT (esterase activator)
- CXCR3 (C-X-C motif chemokine receptor 3)
- HLA-DRB1 (major histocompatibility complex, class II, DR beta 1)
- HMOX1 (heme oxygenase 1)
- IFNA1 (interferon alpha 1)
- IFNA13 (interferon alpha 13)
- IFNG (interferon gamma)
- IL2 (interleukin 2)
- IL4 (interleukin 4)
- IL17A (interleukin 17A)
- LAG3 (lymphocyte activating 3)
- STMN1 (stathmin 1)
- MTAP (methylthioadenosine phosphorylase)
- PIK3CG (phosphatidylinositol-4,5-bisphosphate 3-kinase catalytic subunit gamma)
- PLA2G2A (phospholipase A2 group IIA)
- RORC (RAR related orphan receptor C)
- RPS19 (ribosomal protein S19)
- SSB (small RNA binding exonuclease protection factor La)
- STAT3 (signal transducer and activator of transcription 3)
- TRBV20OR9-2 (T cell receptor beta variable 20/OR9-2 (non-functional))
- TNFRSF1B (TNF receptor superfamily member 1B)
- TP53 (tumor protein p53)
- TPI1 (triosephosphate isomerase 1)
- WNT3 (Wnt family member 3)
- ARHGEF5 (Rho guanine nucleotide exchange factor 5)
- BAP1 (BRCA1 associated deubiquitinase 1)
- PLA2G10 (phospholipase A2 group X)
- TIMELESS (timeless circadian regulator)
- KEAP1 (kelch like ECH associated protein 1)
- SH2B2 (SH2B adaptor protein 2)
- SIRT1 (sirtuin 1)
- HAVCR1 (hepatitis A virus cellular receptor 1)
- NOX4 (NADPH oxidase 4)
- INTS4 (integrator complex subunit 4)
- NLRP3 (NLR family pyrin domain containing 3)
- RBM45 (RNA binding motif protein 45)
- MIR210 (microRNA 210)
- H3P10 (H3 histone pseudogene 10)

Disease: Pleurisy
UMLS: C0032231
